Absent nipple (finding)
Homo sapiens, DisGeNET, all sources

UMLS: C0425795
Class: Finding

Score 0.1 to 0.3 (7):
CDH11, EDA, PTPRF, TP63, FIG4, SLC25A24, TWIST2
